# plexiform neurofibroma

Organism: Homo sapiens
Source: Alliance of Genome Resources disease annotations
Evidence codes: IMP mutant phenotype

A type of neurofibroma manifesting as a diffuse overgrowth of subcutaneous tissue, usually involving the face, scalp, neck, and chest but occasionally occurring in the abdomen or pelvis. The tumors tend to progress, and may extend along nerve roots to eventually involve the spinal roots and spinal cord. This process is almost always a manifestation of NEUROFIBROMATOSIS 1. (From Adams et al., Principles of Neurology, 6th ed, p1016; J Pediatr 1997 Nov;131(5):678-82)

Associated genes (1):
- NF1 (neurofibromin 1): implicated, IMP PMID:17335073

Identifier: DOID:5151
Synonyms: Elephantiasis Neuromatosis; Pachydermatocele; Plexiform Neurofibromas; Plexiform Neuroma; Plexiform Neuromas; Tumor Royale
Parent terms: is a neurofibroma
